peptide chain release factor N(5)-glutamine methyltransferase activity
Homo sapiens, Gene Ontology annotations

Catalysis of the reaction: L-glutaminyl-[peptide chain release factor] + S-adenosyl-L-methionine = N(5)-methyl-L-glutaminyl-[peptide chain release factor] + S-adenosyl-L-homocysteine + H+.

Identifier: GO:0102559
Parent terms: is a protein-glutamine N-methyltransferase activity
Aspect: molecular function
Evidence codes: IDA direct assay; IEA electronic annotation

Genes annotated directly (1):
- HEMK1 (HemK methyltransferase 1, mitochondrial release factors N(5)-glutamine): enables, IDA (has input MTRF1; has input MTRF1L; has input MTRFR; has input MRPL58) PMID:35260756; IEA
